# ELF3 (E74 like ETS transcription factor 3)

Organism: Homo sapiens
Source: ChEA3 tissue library, endocrine glands
Content: genes co-expressed with the factor in samples of this tissue

Co-expressed genes (300):
ST14, AMOT, TDRKH, COBL, ARHGAP44, C10orf71, NEDD9, ZBTB45P2, TINF2, MYO6, FAAH2, TNFRSF18, RAPGEF5, MALL, AC013461.1, ANXA7, CLDN4, ANOS1, CASR, GCNT1, HCAR3, SLC17A5, H1-0, SHROOM3, TM4SF5,
TJP2, CD109, SYT12, SPINT1, PCDHAC2, CGN, WI2-1896O14.1, KL, CRB3, PERP, CD59, CXCL16, KCNJ13, ADGRG2, CLIC6, EPHA7, FBP1, RAB15, ALDH3B2, PCDHAC1, STK38L, DENND1C, MORN5, PRSS44P, ACSL3,
HCAR2, CAPG, DOP1B, RNF217, NUCB2, TJP3, CCDC86, ENPEP, CD4, PLEKHB1, BICDL2, SGK1, SPOCK3, NUCB1, HMCES, NLRP5, GCM2, KLF17P2, FRMPD4, OVOL1, FIGNL2, DCAF12L2, PALM3, EHF, IFNAR2,
RP11-407N17.3, TNK1, GREM2, BHLHE40, PRSS22, RP11-307N16.6, FAM107B, UPK3A, MGAT4A, PTPN23, TMEM61, MARCHF10, PLA1A, ESPN, FBP2, CRACD, DMRT2, EMX1, RTKN, CDH1, OSGIN2, EIF4E3, PPM1H, GPR160, PIK3C2G,
GATA3, VMO1, ENDOD1, MBP, EPB41L3, PRR36, BX842568.1, RP5-1187M17.10, SLC7A8, BSPRY, PTN, PLA2G4A, FAM25C, HLA-A, MAP7, RP11-434D2.9, TUBBP5, SDK1, SEL1L3, IRX3, XXBAC-BPG248L24.10, OR7E14P, TTC9, SMKR1, SIX1,
PALLD, TPSP2, CLTRN, DMRT3, LMCD1, SPMIP3, PGM5P4, FAM27B, KIF13B, STEAP3, SPTB, SYNGR2, TMEM72, POU2F3, PPP1R3B, RAI2, SLC36A1, HLA-C, WDTC1, LRRC10B, DSC2, ADAM23, GMIP, N4BP3, EPHA1,
LRRC61, EPOP, PVALB, EFS, TEAD3, CFAP144, S100A11, EPN3, PKP3, PLCL1, B4GALNT3, SLC6A1, IGFL3, IL17RD, MSS51, PHC1P1, TMED10P2, CACNG4, CFAP95, ARF3, LRP10, ERP29, OS9, SYCP2L, PAX1,
AC068279.3, ERICH5, GRHL3, BX842568.2, KRT19, TRIM47, RP1-128M12.3, MLLT6, ESRRG, TSPAN9, TBC1D1, ENPP7P7, ELOVL2, FBLN1, AC006994.3, MYO1D, GPR162, HSPB8, DBI, GRB7, SEPTIN5, IRF6, DDR1, CTD-2331H12.5, LOC102723475,
PTH, FGF19, TNFSF10, PACS1, SOWAHB, SLC7A7, KRTCAP3, KLHDC7B, ZMYND15, RCAN1, ATP9A, TAB3, IPMK, ZBED10P, INPP1, VN1R107P, POU2AF2, PLP1, MON1B, DHRS7, EI24, GUCY1B1, OR56B4, ANKRD34B, ATP5PBP5,
RP11-1223D19.5, KIAA1549L, HCAR1, ILDR1, CDC42BPG, JAG2, CLDN7, NT5C1B, OSTF1, LPAR2, RTN1, AF186192.5, CD9, PLEKHF1, GLTPD2, SOCS2, ANXA11, MYO5A, PDLIM1, ZNF664, TMC3, EIF2AK1, PLAT, ARTN, RLN1,
FOXL2, ACVR1B, CSRP1, TC2N, YPEL2, RAB5B, FMO5, FAM110A, SGPP2, MRPL35P2, KRTAP5-2, ABCG4, ID2, FUCA2, GUCY1A1, LYNX1, SPATA17, DCTN1, RNF225, GBP2, ERBB2, WWC1, PDE4DIP, RHOV, ASB12,
PGCKA1, CBX7, ACTR1B, MELTF, AC006449.1, AC006449.2, CA11, EEIG1, RP11-274B21.12, ZBTB45P1, TIGD4, KANSL1L, RIPK4, MSX2, PLCB1, EPSTI1, TAPBP, AFAP1, CRYBG2, NPM2, DMTN, FAM13A, LLGL2, MYBPC2, DNAH11
